# 15897868-Table2a

Organism: Homo sapiens
Source: Harmonizome dataset GeneSigDB Published Gene Signatures
Set type: PubMedID
Association: gene-PubMedID associations by PubMedID of publication reporting gene signature
Measurement: association by data aggregation

Genes (19):
- ALDH3A1 (aldehyde dehydrogenase 3 family member A1)
- ANP32A (acidic nuclear phosphoprotein 32 family member A)
- CADM1 (cell adhesion molecule 1)
- COL15A1 (collagen type XV alpha 1 chain)
- CRLF1 (cytokine receptor like factor 1)
- DMD (dystrophin)
- HSPA1B (heat shock protein family A (Hsp70) member 1B)
- ID3 (inhibitor of DNA binding 3)
- IGFBP7 (insulin like growth factor binding protein 7)
- KCNK1 (potassium two pore domain channel subfamily K member 1)
- LPL (lipoprotein lipase)
- MARCKS (myristoylated alanine rich protein kinase C substrate)
- MEST (mesoderm specific transcript)
- NMU (neuromedin U)
- NNMT (nicotinamide N-methyltransferase)
- RGCC (regulator of cell cycle)
- SLC16A3 (solute carrier family 16 member 3)
- TPBG (trophoblast glycoprotein)
- TPM1 (tropomyosin 1)

Study: PMID:15897868
Link: http://genesigdb.org/genesigdb/signaturedetail.jsp?signatureId=15897868-Table2a
